PMC4635624-13045 2015 206 MOESM5 ESM.docx-0-Up-Regulated Genes PF-00477736 Vs DMSO 1
Homo sapiens, Enrichr library Rummagene signatures

Study: PMC4635624
Set type: gene sets mined from supplementary tables of open-access papers
Resource: https://rummagene.com/

Labelled up (45):
- ALDOC (aldolase, fructose-bisphosphate C)
- ARRDC3 (arrestin domain containing 3)
- ATF3 (activating transcription factor 3)
- BEST1 (bestrophin 1)
- BNIP3 (BCL2 interacting protein 3)
- BTG2 (BTG anti-proliferation factor 2)
- CD69 (CD69 molecule)
- CEBPB (CCAAT enhancer binding protein beta)
- CHAC1 (ChaC glutathione specific gamma-glutamylcyclotransferase 1)
- DDIT3 (DNA damage inducible transcript 3)
- EGR1 (early growth response 1)
- FOS (Fos proto-oncogene, AP-1 transcription factor subunit)
- GADD45A (growth arrest and DNA damage inducible alpha)
- H2AC4 (H2A clustered histone 4)
- H2AC7 (H2A clustered histone 7)
- H2AC8 (H2A clustered histone 8)
- H2BC11 (H2B clustered histone 11)
- H2BC18 (H2B clustered histone 18)
- H4C1 (H4 clustered histone 1)
- H4C11 (H4 clustered histone 11)
- H4C12 (H4 clustered histone 12)
- H4C13 (H4 clustered histone 13)
- H4C14 (H4 clustered histone 14)
- H4C15 (H4 clustered histone 15)
- H4C16 (H4 histone 16)
- H4C2 (H4 clustered histone 2)
- H4C3 (H4 clustered histone 3)
- H4C4 (H4 clustered histone 4)
- H4C5 (H4 clustered histone 5)
- H4C6 (H4 clustered histone 6)
- H4C8 (H4 clustered histone 8)
- H4C9 (H4 clustered histone 9)
- IER3 (immediate early response 3)
- JUN (Jun proto-oncogene, AP-1 transcription factor subunit)
- KLF6 (KLF transcription factor 6)
- MAP1LC3B (microtubule associated protein 1 light chain 3 beta)
- MAP1LC3B2 (microtubule associated protein 1 light chain 3 beta 2)
- NFKB2 (nuclear factor kappa B subunit 2)
- NFKBIZ (NFKB inhibitor zeta)
- PPP1R15A (protein phosphatase 1 regulatory subunit 15A)
- RGS16 (regulator of G protein signaling 16)
- RND1 (Rho family GTPase 1)
- SESN2 (sestrin 2)
- TCP11L2 (t-complex 11 like 2)
- TRIB3 (tribbles pseudokinase 3)
